GO term: negative regulation of cell proliferation involved in contact inhibition
Species: Bos taurus
Database: Gene Ontology annotations
Description: Any process that stops, prevents or reduces the rate or extent of cell proliferation in response to cell density.
Identifier: GO:0060244
Parent terms: is a negative regulation of cell population proliferation; part of contact inhibition
Aspect: biological process
Evidence codes: IEA electronic annotation; ISS sequence or structural similarity

Genes annotated directly (2):
- FAP (fibroblast activation protein alpha): involved in, IEA
- PAK1 (p21 (RAC1) activated kinase 1): involved in, ISS
